Gene set: PHC3
Species: Homo sapiens
Database: Harmonizome dataset Pathway Commons Protein-Protein Interactions
Description: polyhomeotic homolog 3 (Drosophila).  (NCBI Entrez Gene Database, 80012)
Link: http://www.ncbi.nlm.nih.gov/gene/80012
Set type: interacting protein
Association: protein-protein associations from low-throughput or high-throughput protein-protein interaction data
Measurement: association by data aggregation

Genes (189):
ADRA1B, AGA, AHSG, ALB, AMPD3, AP1M1, AP4E1, APOA1, APOA2, APOA4, APOC1, APOC2, APOC3, APOE, ASAP1, ATM, BMI1, C4A, CABLES1, CACNA1I, CAMTA1, CBX2, CBX4, CBX6, CBX7,
CBX8, CCDC158, CDC45, CDCP1, CENPF, CEP44, CFB, CFD, CFH, CHD7, CHKB, CLCA2, CNOT1, CRB1, CROT, CSNK2A1, CSNK2A2, CSNK2B, CST3, DCD, DDB1, DERL1, DFFB, DGKG, DICER1,
DMD, EED, ERCC6, ETF1, EXOC6, F2, F7, FER, FGA, FN1, GABBR1, GARIN5B, GCN1, GFAP, GJC2, GRAP2, GSN, H1-1, H4C6, HBA2, HECTD1, HP, HPX, HSPA1B, IGDCC4,
IGHG1, IGKC, ITGA2, ITGB5, ITIH1, JARID2, KCNMA1, KHDRBS2, KIAA0232, KLK3, KRT1, KRT10, KRT13, KRT14, KRT16, KRT5, KRT6A, KRT6B, KRT9, LAT, LDB3, MAPK11, MAPK14, MAPKAPK3, MIA2,
MKI67, MOV10, MYL4, MYLK3, NCOA3, NLRC4, NPHS1, NRF1, OBSL1, OR2T6, OR3A2, OR8D2, PALB2, PCDH1, PCED1B, PCGF2, PCGF6, PDE4B, PDZRN4, PEG3, PF4V1, PHC1, PHC2, PLA2G4F, PLAG1,
PPBP, PRSS3, PRSS3P2, QTRT2, RANBP2, RANBP3, RESF1, RING1, RLF, RNASEL, RNF17, RNF2, RUVBL2, RYBP, RYR2, SACS, SAXO6, SCAF1, SCMH1, SCML1, SCN5A, SERPING1, SETX, SFN, SGO2,
SH3BP5, SLA2, SLC1A5, SLC25A13, SLC25A5, SLC9A8, SMARCA5, SMC3, SMG1, SORBS3, SOX2, SPAST, SPATA31A7, ST13, STAMBPL1, SUMO2, THRAP3, TIAM1, TLN2, TRAPPC11, TSC22D1, TTN, TTPAL, TTR, UBA52,
UBC, USP11, USP7, WDHD1, YAF2, YWHAB, YWHAE, YWHAG, YWHAH, YWHAQ, YWHAZ, ZNF232, ZNF292, ZNF546
